ZFPM1 (zinc finger protein, FOG family member 1)
Homo sapiens, ChEA3 tissue library, urinary

Content: genes co-expressed with the factor in samples of this tissue

Co-expressed genes (300):
FBRSL1, BICRA, MED25, ZNF865, RFX1, CSNK1G2, ARHGAP39, CLASRP, MAP2K7, ULK1, SCRIB, ANO8, FBRS, REXO1, CIC, RAB40C, ABHD17A, SSBP4, NR2F6, GLI4, MEX3D, CC2D1A, ZNF579, PRR12, TMEM259,
FIZ1, STK11, ZDHHC8, CAPN10, SPPL2B, CRTC1, ZNF787, LRCH4, PPP1R12C, BRF1, ZNF316, TNK2, RABEP2, ZFTRAF1, TNRC18, SGSM3, BRAT1, ATP13A1, HEXD, RAI1, NCOR2, PIAS4, HDAC10, ZNF219, AXIN1,
TSC22D4, IRF2BP1, UBALD1, CTBP1, SPSB3, EBF4, SIN3B, BTBD2, DOT1L, TMEM175, LEMD2, FZR1, USP20, INTS15, ALDH16A1, RHOT2, ZNF335, ACAP3, ATG2A, LRRC24, RNF44, C1orf159, SIX5, SRF, USF2,
CAPN15, MBD6, PCSK4, ZBTB7A, WIZ, ZNF653, PIP5K1C, FAM53B, SYMPK, GRIN3B, AKAP17A, ADAT3, ZNF414, CEP170B, EVI5L, TRAF4, UCKL1, GIGYF1, INPPL1, PAK4, PHRF1, TYK2, PACS2, TELO2, PPP2R3B,
ZNF517, MLLT1, MAP3K10, MIGA2, INTS1, SCAF1, ZNF513, DCAF15, MIDN, YJU2B, MAPK8IP3, TAF6L, SLC75A1, CACTIN, HMG20B, SCX, XAB2, RHPN1, OGFR, LRRC56, BAHCC1, SNRNP70, TCF3, MIB2, GAK,
PTOV1, GRK2, TCEA2, CPSF1, ARRDC1, ZNF580, MTA1, CBX4, GET4, MAMDC4, SH3GLB2, CCDC61, TESK1, FOXO6, TRABD, PPP6R1, ZSWIM4, TLNRD1, ANKRD11, BRD1, TSC2, CAMSAP3, RNPEPL1, SAMD1, UNK,
NELFA, CBARP, TSNARE1, RCE1, ABCA2, DYRK1B, PRKD2, SELENOO, AGAP3, ADAMTS13, SF3A2, OTUD5, LMF2, ZNF444, AKAP8L, MAFK, FKBP8, NCKAP5L, PCNX3, FAM193B, GMEB2, JUND, E4F1, PCED1A, PLEKHH3,
ATG4B, FAAP100, PNKP, DUSP8, PIDD1, MARK4, EML3, TRAPPC14, NPDC1, FBXL19, ARHGAP33, ANKRD13B, CNOT3, PITPNM1, RFNG, KLC2, ADGRL1, MXD4, H1-10, MARK2, TAF1C, TMEM94, MVB12A, SH2B1, EXD3,
SNAPC4, STARD3, STRN4, PCIF1, CEP131, MGRN1, KIFC2, ABCA7, ZNF837, DVL1, ERF, PHF2, FRAT1, GTF2IRD1, DMPK, TBKBP1, HSF1, ATN1, GGA1, PPP1R3F, TRIM11, SART1, LOC440461, MED15, POLRMT,
DRD4, CROCC, NPEPL1, ASPSCR1, TMEM240, PTPN23, ZNF775, GPSM1, PPP6R2, ATXN2L, ZBTB17, MED16, SBNO2, ABCD1, ARHGEF1, FSCN2, CTXN1, DMWD, SMARCA4, CASKIN1, CBX8, C2CD4C, WNK2, PICK1, AKAP8,
PIK3R2, SIRT6, PRR7, MIER2, SCNN1D, FHIP2B, ZNF296, FOXP4, CHTF18, BRD4, APC2, GPR137, INAFM1, LPAR2, TNFRSF25, SF1, ZC3H3, RARA, KDM4B, ADM5, GIT1, ZNF446, MTSS2, PKD1, R3HDM4,
TIGD5, SUGP1, DGKQ, PPP1R37, TEPSIN, RANBP3, SETD1B, NYAP1, U2AF2, STK11IP, PRR36, BRSK1, CASKIN2, ZNF512B, SRRT, RAB11B, AHDC1, HES4, SBF1, WHRN, ELL, ATG4D, RNF126, TLE5, GNB2
